# PMC10458925__F1

Organism: Homo sapiens
Source: Harmonizome dataset PFOCR Pathway Figure Associations 2024
Set type: pathway
Association: protein-pathway associations extracted from figures in published literature
Measurement: association by literature curation

EGFR/PI3K/AKT/mTOR signaling pathway (Pathway Figure Optical Character Recognition, )

Genes (7):
PDK1 TSC1 RHEB EGFR PTEN DEPTOR TSC2

Study: PMC10458925
Link: https://pfocr.wikipathways.org/figures/PMC10458925__F1.html
